microRNA set: GO0035240 dopamine binding
Species: Rattus norvegicus
Database: miEAA, miRWalk GO mature

microRNAs (1):
- rno-let-7d-5p
